Organism: Homo sapiens
Source: Enrichr library CellMarker 2024
Set type: marker genes of a cell type
Resource: http://bio-bigdata.hrbmu.edu.cn/CellMarker/

Genes (1013):
AARD, AASDH, ABCA13, ABCA5, ABCA9, ABCC6, ABCC9, ABCF3, ABHD15, ABHD18, ABI2, ABL2, ACBD7, ACER3, ACIN1, ACKR4, ACP7, ACSL6, ACSS3, ADAM17, ADAMTS2, ADAR, ADAT1, ADCY1, ADGB,
ADPRS, AGAP6, AGBL2, AGER, AGMAT, AIPL1, AIRE, AK4, AKAP8, AKAP9, AKR1D1, ALG1, ALKBH4, ALPK1, ALS2, ANAPC4, ANGPT2, ANKIB1, ANKK1, ANKLE1, ANKRD11, ANKRD16, ANKRD18A, ANKRD36, ANKRD36B,
ANKRD40CL, ANKRD45, ANKRD62, ANKS6, AOPEP, AP1S3, AP4S1, AP5B1, APOL6, ARAP1, ARFGEF3, ARFIP2, ARGFX, ARGLU1, ARHGAP32, ARHGAP8, ARHGEF4, ARID4B, ARL11, ARL16, ARL17A, ARMC9, ARMH1, ARPC4-TTLL3, ASB11,
ATAD3C, ATCAY, ATG14, ATG16L2, ATM, ATP8B4, ATR, ATRN, B4GAT1, BCL2L15, BEST4, BHMT2, BIN3, BIRC6, BIVM, BLZF1, BMPR2, BORCS7, BTAF1, BTBD7, BTBD9, BTD, BTN3A2, C1QTNF2, C5AR1,
CABP4, CACNG8, CAMK1D, CAPRIN2, CAPS2, CASD1, CCAR1, CCBE1, CCDC125, CCDC142, CCDC198, CCDC30, CCDC32, CCDC40, CCDC66, CCDC88C, CCL5, CCNL2, CCR6, CD82, CD84, CD96, CDC14B, CDH23, CDHR3,
CDK5RAP1, CDK5RAP3, CEACAM5, CENATAC, CEP104, CEP126, CEP162, CEP164, CEP19, CEP290, CEP43, CEP85L, CERS5, CFAP100, CFAP157, CFAP410, CFAP44, CFAP46, CFAP47, CFAP69, CFAP70, CFAP74, CFD, CFLAR, CHDH,
CHRNB1, CHST12, CHST5, CHURC1, CLASRP, CLDN16, CLDN19, CLHC1, CLK1, CLK4, CLMN, CLMP, CLN8, CMBL, CNTN3, CNTRL, CNTROB, COA7, COA8, COL21A1, COL7A1, COMMD2, COX18, COX19, CPLANE1,
CPM, CPT2, CREBZF, CROCC, CRPPA, CRX, CSAD, CSRP3, CSTF3, CTH, CTNS, CUL9, CWC25, CXCR2, CYB561, CYB5D2, CYB5R5, CYP20A1, CYP4F12, DBT, DCAF10, DCAF16, DCDC1, DCP1A, DCTN5,
DCUN1D2, DDX17, DDX3Y, DDX5, DDX51, DDX55, DENND5B, DESI1, DFFA, DGKE, DGLUCY, DIAPH2, DIP2A, DIP2C, DIPK2B, DIS3L, DLEC1, DMAC2L, DMBX1, DMC1, DMTF1, DNAAF1, DNAAF10, DNAAF2, DNAH1,
DNAH11, DNAH12, DNAH2, DNAH3, DNAH5, DNAH7, DNAJC22, DNASE1, DNASE2, DNMBP, DOC2A, DOP1A, DPH7, DPP9, DSC1, DSEL, DSTYK, DUXA, DYNC1LI2, DYNC2H1, DYNLT5, DZANK1, DZIP1L, ECHDC2, EFCAB11,
EFCAB5, EFHC1, EHBP1L1, ELMOD1, ELMOD3, ELOC, EMCN, ENGASE, ENO2, ENTPD4, EPS8L2, ERAP2, ERC1, ERCC6L2, ERVV-1, EVI5L, EXD3, EXO5, EXOC3L2, EXOC7, EXOG, F5, FAAH2, FAAP24, FADS1,
FAHD1, FAM111A, FAM111B, FAM133B, FAM161A, FAM184B, FAM217B, FAM219B, FAM221A, FAM227A, FAM76A, FANCD2, FANK1, FBLIM1, FBXL13, FBXL18, FBXL20, FBXO48, FBXO6, FCAR, FGFR2, FHIP1B, FILIP1, FKBP14, FLVCR1,
FMC1, FMN1, FNBP1, FNBP4, FRAS1, FSD2, FUT2, FUT6, FXN, GABRB3, GALM, GALNT6, GAMT, GAS7, GATD1, GBP4, GCAT, GDAP1L1, GDPD1, GEMIN8, GFOD2, GGA1, GGPS1, GJD4, GK5,
GLB1L, GMEB1, GNB4, GNB5, GNE, GOLGA2, GOLGA6L10, GOLGA6L4, GOLGA6L9, GOLGA8A, GON4L, GOPC, GP2, GPATCH2, GPR155, GPR82, GRAMD1B, GREB1, GRK3, GRTP1, GSDMB, GSTM3, GTF2F1, GTF2H2, GTF2H3,
GTF2H5, GTPBP10, GUCA1B, HAUS3, HCAR1, HCRT, HEATR3, HECTD4, HIP1, HLTF, HNRNPU, HSCB, HSH2D, HSPA4L, HYCC2, IBA57, ICA1L, IDO1, IFI44L, IFT38, IFT80, IGF2BP1, IGF2BP2, IGSF9, IKBIP,
IKBKB, IKZF2, IKZF3, IKZF4, IL10, IL10RB, IL17RA, IL17RE, IL23R, IL27RA, IL6R, INKA2, INTS6L, INTU, IP6K1, ISG20L2, ITGAL, ITIH5, ITSN1, JAM2, JHY, JMJD6, JMJD7, KANK4, KANSL1L,
KAT2A, KATNAL1, KBTBD6, KCMF1, KCNA7, KCNH6, KCNJ14, KCNJ3, KCNJ5, KCP, KDM3A, KDSR, KHDC4, KIAA0319, KIAA0408, KIAA0753, KIAA1614, KIF1B, KLHL22, KLHL27, KNG1, KPNA6, KRABD2, KREMEN1, L1TD1,
L2HGDH, LACTB, LAIR1, LAMA5, LARS1, LAX1, LDB3, LENG8, LEP, LEPR, LIAS, LILRB1, LILRB3, LIMD1, LIMS3, LIN52, LMOD3, LNPK, LONP2, LPIN1, LPP, LRAT, LRRC2, LRRC27, LRRC36,
LRRC57, LRRC58, LRRC8B, LYRM7, MAB21L3, MACC1, MAFK, MAGEB10, MAGI3, MANEAL, MAP3K3, MAP3K6, MAP3K9, MAP4K1, MAPK10, MAPK8IP3, MARVELD3, MAT1A, MATCAP1, MAVS, MBD4, MBOAT2, MCAM, MCHR2, MCM2,
MCPH1, MCTS1, MCU, MDGA1, MDH1B, MDM4, MEAK7, MED18, MED29, MEFV, METTL16, METTL17, METTL21A, METTL2B, METTL6, METTL8, MFAP5, MFHAS1, MFSD11, MFSD8, MGAT4A, MICAL3, MIGA1, MINDY2, MKRN2OS,
MLLT10, MLPH, MMAA, MMACHC, MOCS3, MOG, MOGAT3, MOK, MOSMO, MOV10, MPG, MPPED2, MR1, MRI1, MRNIP, MRPL36, MS4A2, MSL1, MSRB3, MTA1, MTAP, MTG2, MTHFR, MTMR9, MTX3,
MYEF2, MYLK3, MYO19, MYO1F, MYO3B, MYO5A, MYSM1, MZF1, N4BP2, N4BP2L2, NAA40, NABP2, NAPEPLD, NAXD, NCR3LG1, NEIL1, NEK11, NEK3, NEK8, NFAT5, NFATC2IP, NFKBIB, NFS1, NIF3L1, NIPAL1,
NKD1, NLN, NLRP12, NME6, NMNAT1, NMRK1, NOL9, NOM1, NOS1, NOX4, NPHP3, NPIPA2, NPIPA5, NPIPB3, NPIPB6, NPIPB9, NPTXR, NR2C1, NSUN6, NSUN7, NUMBL, NXF2, NXF2B, NXNL1, NXPE3,
NYAP2, OCLN, ODAD1, ODF2L, OLAH, OMA1, OPA3, OPHN1, ORAI2, ORC4, OVGP1, P2RX7, P3H4, PABPC1L, PAFAH1B2, PALM2AKAP2, PANK2, PAXBP1, PBOV1, PBX4, PCDH11X, PCLAF, PCMTD1, PCSK5, PDCD7,
PDE2A, PDE4C, PDE6A, PDP2, PDPR, PEDS1, PEX26, PGPEP1, PHACTR4, PHIP, PHKG1, PHKG2, PHYKPL, PIGM, PIGO, PIK3C2A, PILRB, PIPOX, PIWIL2, PKD1, PLA2G6, PLA2G7, PLEKHA5, PLEKHG4B, PLEKHG6,
PLEKHG7, PLXDC1, PLXNB1, PMS1, PNMA8A, PNPLA6, PNPLA7, PNPT1, POFUT2, POLH, POLR1G, POM121, POU5F1, PPM1B, PPP1R3B, PPP1R9B, PRELID2, PRELP, PRKAA1, PRKD2, PRKN, PRKX, PRR11, PRR5-ARHGAP8, PRRT3,
PRSS12, PTAR1, PTK6, PTPN14, PTPN2, PURB, PXMP4, PYCR3, QPCTL, QPRT, QRFPR, QRSL1, RAB17, RAB27A, RAB42, RABGGTA, RAD9A, RALGDS, RASA3, RASEF, RASSF8, RAX2, RBBP5, RBM25, RBM34,
RBM41, RBM6, RBMS2, RC3H1, RFC2, RIMKLA, RINL, RNASEH1, RND2, RNF14, RNF149, RNF170, RNF207, RNF41, RNPC3, RP1, RPL7L1, RPUSD2, RRP7A, RSAD2, RSKR, RSRP1, RTL10, RUBCN, S1PR3,
SACK1E, SAMD4B, SAMD7, SART1, SBNO1, SCAF11, SCIMP, SCIN, SCN11A, SCN2B, SCNN1D, SEC14L4, SEC22C, SEMA3E, SEMA4F, SEMA5A, SENP7, SETD1B, SETD4, SFSWAP, SGK3, SGO1, SGSM1, SGTB, SH2D2A,
SH3D19, SHCBP1, SHE, SHFL, SHISA9, SHROOM1, SHROOM4, SIAH3, SIDT1, SIGLEC11, SIGLEC16, SIRPG, SKIC2, SLAMF6, SLC12A6, SLC14A2, SLC16A7, SLC22A5, SLC22A9, SLC25A15, SLC25A29, SLC25A36, SLC28A2, SLC29A3, SLC2A11,
SLC2A3, SLC31A1, SLC35B4, SLC35E1, SLC37A3, SLC45A2, SLC4A1, SLC4A8, SLC50A1, SLC60A2, SLC66A1, SLC67A2, SLC6A20, SLC6A4, SLC7A14, SLC7A6, SLFN13, SMG1, SMIM11, SMYD4, SNAP29, SNAPC1, SNAPC4, SNX29, SPAG17,
SPART, SPATS2, SPEF2, SPG7, SPRYD7, SPTAN1, SRCAP, SRCIN1, SREK1, SREK1IP1, SRFBP1, SRGAP3, SRSF11, SSH1, SSTR2, ST6GAL2, STAT2, STK33, STK36, STOML1, STX16, STXBP4, SUGP2, SUV39H2, SVOPL,
SYNE1, SYNGAP1, SYNPO2L, SYNRG, TADA2B, TAF1, TAF1A, TAF8, TAP2, TARBP1, TARS2, TASL, TASOR2, TBC1D32, TBC1D3F, TBC1D8, TCEANC2, TCF7, TDP1, TDRD3, TECPR1, TFDP2, THEM4, TIA1, TIGAR,
TIGD1, TIRAP, TKFC, TLCD2, TLK2, TLR10, TLR7, TMC5, TMEM120B, TMEM156, TMEM168, TMEM17, TMEM212, TMEM236, TMEM267, TMEM67, TMIGD2, TMPRSS11B, TMPRSS7, TNFRSF10B, TNFRSF25, TNFRSF9, TNFSF15, TNIP3, TNRC6A,
TNRC6B, TOGARAM2, TONSL, TOP3A, TP53INP2, TRAF3IP2, TRAF6, TRAPPC8, TRIM3, TRIM41, TRIM52, TRIM58, TRIM65, TRIM72, TRIP11, TRIP13, TRMT9B, TRMU, TRPM7, TSHZ2, TSNARE1, TSPOAP1, TSPYL4, TSR1, TSTD3P,
TTC12, TTC14, TTC23, TTLL3, TTPAL, TUBD1, TUBGCP4, TYW5, UBE2G2, UBIAD1, UBN2, UBOX5, UGGT1, UGT2B15, UNKL, USP2, USP28, USP34, USP40, USP43, USP49, USP54, UTP23, UTRN, UVSSA,
VIRMA, VNN1, VPS11, VPS13A, VPS13B, VPS33A, VPS39, VPS53, VSIG1, VSTM4, VWA3A, VWDE, WASHC4, WDPCP, WDR17, WDR27, WDR45, WDR73, WDR93, WSB1, WWOX, XAF1, XIAP, XPA, XPC,
XRCC2, XRN1, YARS2, YEATS2, ZBBX, ZBTB8A, ZC3H12D, ZC3H3, ZC3H6, ZCWPW1, ZDHHC15, ZDHHC21, ZFP14, ZFYVE16, ZFYVE27, ZKSCAN1, ZMAT3, ZMYM5, ZNF106, ZNF114, ZNF124, ZNF135, ZNF154, ZNF169, ZNF177,
ZNF23, ZNF234, ZNF250, ZNF251, ZNF264, ZNF273, ZNF277, ZNF3, ZNF302, ZNF316, ZNF320, ZNF33B, ZNF34, ZNF343, ZNF365, ZNF37A, ZNF398, ZNF417, ZNF426, ZNF429, ZNF440, ZNF445, ZNF454, ZNF461, ZNF483,
ZNF514, ZNF519, ZNF526, ZNF549, ZNF551, ZNF554, ZNF555, ZNF556, ZNF561, ZNF563, ZNF587, ZNF606, ZNF621, ZNF625, ZNF655, ZNF665, ZNF669, ZNF692, ZNF696, ZNF713, ZNF714, ZNF716, ZNF728, ZNF737, ZNF749,
ZNF761, ZNF763, ZNF766, ZNF773, ZNF785, ZNF791, ZNF793, ZNF816-ZNF321P, ZNF83, ZNF841, ZNF862, ZNF865, ZNF875

Gene set: SLC16A7+ Cell Lung Human
